Organism: Homo sapiens
Source: Probes & Drugs

Targets (5):
- ALDH1A1 (aldehyde dehydrogenase 1 family member A1): biochemical pActivity 4.62
- MAPK1 (mitogen-activated protein kinase 1): biochemical pActivity 5.0
- NR1I2 (nuclear receptor subfamily 1 group I member 2): agonist; biochemical pActivity 6.5
- NR3C1 (nuclear receptor subfamily 3 group C member 1): cellular pActivity 5.03
- SIGMAR1 (sigma receptor chaperone 1): cellular pActivity 4.86

Compound: PREGNENOLONE CARBONITRILE
